Organism: Drosophila melanogaster
Source: Gene Ontology annotations
Aspect: biological process
Evidence codes: IMP mutant phenotype; TAS traceable author statement

Genes annotated directly (8):
- hh (hedgehog): involved in, TAS PMID:10512197
- kug (kugelei): involved in, IMP PMID:15047711
- lin (lines): involved in, IMP PMID:12117814
- N (Notch): involved in, IMP PMID:14975725
- upd1 (unpaired 1): involved in, IMP PMID:14975725
- thr (three rows): involved in, IMP PMID:9927461
- Inx2 (Innexin 2): involved in, IMP PMID:11956317
- drm (drumstick): involved in, IMP PMID:12117814; IMP PMID:9927461

Further genes annotated to more specific terms (1):
bowl

GO term: foregut morphogenesis
The process in which the anatomical structures of the foregut are generated and organized.
Identifier: GO:0007440
Parent terms: is a anatomical structure morphogenesis; part of digestive tract morphogenesis
Child terms with annotated genes: embryonic foregut morphogenesis (3)
